Organism: Macaca mulatta
Source: Gene Ontology annotations
Aspect: biological process
Evidence codes: IEA electronic annotation

Genes annotated directly (2):
- MIXL1 (Mix paired-like homeobox): involved in, IEA
- MYB (MYB proto-oncogene, transcription factor): involved in, IEA

Further genes annotated to more specific terms (6):
HSPA9, NFE2L2, TCF15, NOTCH1, HES1, PCID2

GO term: negative regulation of hematopoietic progenitor cell differentiation
Any process that stops, prevents or reduces the frequency, rate or extent of hematopoietic progenitor cell differentiation.
Identifier: GO:1901533
Synonyms: down regulation of haematopoietic progenitor cell differentiation; down regulation of haemopoietic progenitor cell differentiation; down regulation of hemopoietic progenitor cell differentiation; down-regulation of haematopoietic progenitor cell differentiation; down-regulation of haemopoietic progenitor cell differentiation; down-regulation of hemopoietic progenitor cell differentiation
Parent terms: is a negative regulation of cell differentiation; is a regulation of hematopoietic progenitor cell differentiation
Regulates: negatively regulates hematopoietic progenitor cell differentiation
Child terms with annotated genes: negative regulation of hematopoietic stem cell differentiation (3); negative regulation of lymphoid progenitor cell differentiation (3)
